# Benign eccrine spiradenoma

Organism: Homo sapiens
Source: Enrichr library Rare Diseases AutoRIF ARCHS4 Predictions
Set type: genes associated with a disease
Resource: https://amp.pharm.mssm.edu/geneshot/

Genes (200):
ABHD14B, ABL1, AC255361.1, ACADVL, ACSS1, ADAM15, ADCY6, ADGRA2, AEBP1, AKT1, AL513122.2, ALDH3B2, APP, ARHGEF17, ARHGEF2, ARMH1, ATN1, ATP2B4, BACE2, BAHCC1, BIRC7, CALR, CAT, CD151, CD81,
CDC37, CDK2, CDK6, CERKL, CHPF2, CLCA2, CLCA4, CLCN7, CLEC11A, CNOT12, COL16A1, COL22A1, COL4A2, COL6A2, CPSF1, CPXM1, CRTAP, CSPG4, CTHRC1, CTNND1, CTSF, CYB5R3, CYTL1, DAB2IP, DCT,
DDR1, DENND2B, DPP7, DVL3, ECM1, EEF1G, EFEMP2, EGFL7, EMID1, EMILIN1, EML3, ENG, EPHB3, ERBB3, ERG, ETS2, EVA1B, FAM167B, FAM234A, FAM30B, FAM30C, FASTK, FKBP10, FXYD3, GALNT2,
GANAB, GIPC1, GNA15, GNAI2, GOLGA8N, GPAA1, GPC1, GRAMD4, GSN, HGSNAT, HHEX, HMG20B, HOXA10, HR, HSPB1, IGHJ3, INTS1, ITGA9, ITIH6, ITM2C, JUP, KIT, LAMA4, LAMB2, LDB1,
LMF2, LMO2, LOXL3, LTBP3, LZTS2, MACROH2A1, MAN1B1, MAN2C1, MAP3K6, MARVELD1, MCAM, MED15, MELTF, MFGE8, MIA, MICALL2, MLANA, MMP14, MMP17, MPZ, MRC2, MSRB3, MUCL1, NAGLU, NBL1,
NDST1, NFE2, NFE2L1, NOTCH3, NPR3, NUCB1, OSBPL5, OTOR, P2RX1, PCOLCE, PHLDB1, PIEZO1, PLEKHA4, PLOD3, PLXNB2, PLXNB3, PLXND1, PML, PRKCSH, PROM1, PRSS57, PTK7, PTPRU, PTTG1IP, QARS,
RALY, RHBDF1, RHOT2, RNF220, RP11-325P15.1, RUNX1, RUSF1, SCARF2, SDF4, SEC61A1, SELENON, SERPINB1, SERPINB6, SERPINE2, SERPINH1, SH3PXD2A, SH3PXD2B, SLC25A29, SLC25A6, SLC38A10, SLC9A3, SNRNP70, SNX33, SOD3, SORBS3,
SPARC, SPINK2, SPTLC2, SRPX, SSH3, ST3GAL4, STING1, STT3B, TAF1C, TBC1D16, THBS2, TIMP2, TMED9, TMEM259, TNC, TNRC18, TPT1, TTYH3, TYR, UBA7, UCN2, VAT1, VIM, ZC3H7B, ZFP36L2
